Organism: Drosophila melanogaster
Source: FlyEnrichr library GO Biological Process GeneRIF Predicted zscore
Set type: genes predicted for the term from their co-expression with genes already linked to it

Genes (112):
Act42A, AGO2, Akt, Apc, AttA, blanks, C3G, cathD, CDase, Cdc42, CecB, CG3251, cindr, cpa, cpb, CrebB, crq, CtsL1, Dark, dl, dos, Dp1, DptA, drk, Dro,
ena, EndoGI, Ets21C, Exo84, flw, fs(1)Yb, Gale, gammaCOP, Gbp1, Gp93, Gtpx, hep, Hipk, Hrs, Idgf1, Idgf3, imd, Jra, kibra, kuz, l(2)gd1, LKRSDH, loco, Lrpprc2, Manf,
MAPk-Ak2, Mo25, Moe, mop, mst, MTF-1, Myo31DF, Nsun2, Opa1, Pak3, Pat1, PGRP-LF, Pi3K92E, pigs, pirk, Pngl, pnr, pnt, PPO3, Prosap, puc, Pvr, Rab11, Rab35, Rab5,
Rab6, Rala, raw, RhoGAP18B, Rip11, S6k, Sar1, Sara, scaf, scf, scra, Sec6, shrb, Socs36E, spi, Spn42Da, spz, sqh, SREBP, stac, Stam, step, Strica, sw, Swip-1,
Tbce, Tep4, Tis11, trr, ush, Vps2, Xbp1, Xrp1, yata, yki, zfh1, Zfrp8

Gene list: response to lipopolysaccharide (GO:0032496)
